UBQLN2 (Homo sapiens): relations recorded in curated interaction databases

UBQLN2 interacts with AARSD1 (BioGRID) [PMID 22863883]; ABCD3 (BioGRID) [PMID 33277362]; ABI2 (IntAct/BioGRID) [PMID 32296183]; ACADM (BioGRID) [PMID 30442662]; ACBD5 (BioGRID) [PMID 33277362]; ACOT7 (IntAct/BioGRID) [PMID 32296183]; ACSL3 (BioGRID) [PMID 30442662]; ADAMTS3 (IntAct/BioGRID) [PMID 32296183]; ADPGK (BioGRID) [PMID 30442662]; ADRM1 (IntAct/DIP/BioGRID/HPRD) [PMID 18497817, 20059542, 24811749, 27114451, 27396824, 33277362]; ADSL (BioGRID) [PMID 22863883]; AFG3L2 (BioGRID) [PMID 30442662]; AGFG1 (BioGRID) [PMID 33277362]; AGFG2 (BioGRID) [PMID 33277362]; AGR2 (IntAct/BioGRID) [PMID 32296183]; AGR3 (IntAct/BioGRID) [PMID 32296183]; ALDH18A1 (BioGRID) [PMID 30442662]; ALDH1L1 (BioGRID) [PMID 30442662]; ALDH1L2 (BioGRID) [PMID 30442662]; ALDH3A2 (BioGRID) [PMID 30442662]; AMBN (IntAct/BioGRID) [PMID 32296183]; AMY2B (BioGRID) [PMID 30442662]; ANKRD33 (IntAct/BioGRID) [PMID 32296183]; ANXA1 (BioGRID) [PMID 30442662]; ANXA11 (BioGRID) [PMID 33277362].
UBQLN2 interacts with ANXA2 (BioGRID) [PMID 30442662]; ANXA7 (BioGRID) [PMID 33277362]; AP2A1 (BioGRID) [PMID 33277362]; AP2M1 (BioGRID) [PMID 30442662, 33277362]; AP2S1 (BioGRID) [PMID 33277362]; APMAP (BioGRID) [PMID 30442662]; APOC2 (BioGRID) [PMID 32296183]; APOC4 (IntAct/BioGRID) [PMID 32296183]; APOL2 (BioGRID) [PMID 30442662]; ARFIP1 (BioGRID) [PMID 33277362]; ARG1 (BioGRID) [PMID 30442662]; ARMC6 (BioGRID) [PMID 30442662]; ARPIN (BioGRID) [PMID 33277362]; ARRDC3 (IntAct/BioGRID) [PMID 32296183]; ASCL1 (IntAct/BioGRID) [PMID 32296183]; ASPA (IntAct) [PMID 32814053]; ATAD2 (BioGRID) [PMID 30442662]; ATF1 (BioGRID) [PMID 30442662]; ATP1A1 (BioGRID) [PMID 30442662]; ATP1B3 (BioGRID) [PMID 30442662]; ATP2A2 (BioGRID) [PMID 30442662]; ATP5F1A (BioGRID) [PMID 30442662]; ATP5F1B (BioGRID) [PMID 30442662]; ATP6V1G1 (BioGRID) [PMID 32513711]; ATXN1 (IntAct/BioGRID) [PMID 25959826].
UBQLN2 interacts with ATXN10 (IntAct/BioGRID) [PMID 32814053, 33277362]; ATXN7 (IntAct/BioGRID) [PMID 21078624]; AURKA (BioGRID) [PMID 33277362]; AZGP1 (IntAct/BioGRID) [PMID 30442662, 32296183]; B3GAT3 (BioGRID) [PMID 30442662]; B3GNT2 (BioGRID) [PMID 30442662]; BAG4 (BioGRID) [PMID 33277362]; BAG6 (IntAct/BioGRID) [PMID 30442662, 32296183]; BCL2L11 (IntAct/BioGRID) [PMID 21378313, 21924351, 32296183]; BID (BioGRID) [PMID 22939629]; BIRC2 (BioGRID) [PMID 33277362]; BLMH (BioGRID) [PMID 30442662]; BLTP2 (BioGRID) [PMID 33277362]; BPIFA1 (IntAct/BioGRID) [PMID 32296183]; BSG (BioGRID) [PMID 30442662]; BTRC (HPRD) [PMID 10983987]; BUB3 (BioGRID) [PMID 30442662]; C1QA (IntAct/BioGRID) [PMID 21988832, 32296183]; C1QB (IntAct/BioGRID) [PMID 32296183]; C1QC (IntAct/BioGRID) [PMID 32296183]; C1QL4 (IntAct/BioGRID) [PMID 32296183]; C1QTNF2 (IntAct/BioGRID) [PMID 32296183]; C1QTNF4 (IntAct/BioGRID) [PMID 32296183]; C1orf94 (IntAct/BioGRID) [PMID 32296183]; C6orf15 (IntAct/BioGRID) [PMID 32296183].
UBQLN2 interacts with C8G (IntAct/BioGRID) [PMID 32296183]; CALCOCO2 (BioGRID) [PMID 33545068]; CALU (BioGRID) [PMID 22863883]; CAMKK1 (BioGRID) [PMID 33277362]; CANX (BioGRID) [PMID 30442662, 33277362]; CAPN15 (IntAct/BioGRID) [PMID 32296183, 33277362]; CASP14 (BioGRID) [PMID 30442662]; CC2D1A (BioGRID) [PMID 33277362]; CCDC158 (BioGRID) [PMID 32296183]; CCDC7 (BioGRID) [PMID 30442662]; CCK (IntAct/BioGRID) [PMID 32296183]; CCL16 (IntAct/BioGRID) [PMID 32296183]; CCL3 (IntAct/BioGRID) [PMID 32296183]; CCL7 (IntAct/BioGRID) [PMID 32296183]; CCN1 (IntAct/BioGRID) [PMID 32296183]; CCNA2 (BioGRID) [PMID 33277362]; CCNF (BioGRID) [PMID 33729478]; CCT2 (BioGRID) [PMID 30442662]; CCT3 (BioGRID) [PMID 30442662]; CCT4 (BioGRID) [PMID 30442662]; CCT5 (BioGRID) [PMID 30442662]; CCT6A (BioGRID) [PMID 30442662]; CCT7 (BioGRID) [PMID 30442662]; CCT8 (BioGRID) [PMID 30442662]; CD320 (BioGRID) [PMID 30442662].
UBQLN2 interacts with CD63 (BioGRID) [PMID 30442662]; CD93 (BioGRID) [PMID 21988832]; CD99L2 (IntAct/BioGRID) [PMID 32296183]; CDH15 (IntAct/BioGRID) [PMID 32296183]; CDH17 (IntAct/BioGRID) [PMID 32296183]; CDIP1 (IntAct/BioGRID) [PMID 32296183]; CDK1 (BioGRID) [PMID 30442662]; CDK4 (BioGRID) [PMID 33277362]; CDKN2C (BioGRID) [PMID 30442662]; CDSN (BioGRID) [PMID 32296183]; CEACAM6 (IntAct/BioGRID) [PMID 32296183]; CEP170 (BioGRID) [PMID 30442662]; CEP55 (BioGRID) [PMID 33277362]; CERS2 (BioGRID) [PMID 30442662]; CFTR (IntAct) [PMID 36012204]; CHD4 (BioGRID) [PMID 30442662]; CKM (BioGRID) [PMID 30442662]; CLEC11A (IntAct/BioGRID) [PMID 32296183]; CLINT1 (BioGRID) [PMID 33277362]; CLPSL2 (IntAct/BioGRID) [PMID 32296183]; CMPK1 (BioGRID) [PMID 35831314]; CNN2 (BioGRID) [PMID 33277362]; CNNM3 (IntAct/BioGRID) [PMID 32296183]; CNOT4 (BioGRID) [PMID 33277362]; COL10A1 (IntAct/BioGRID) [PMID 32296183].
UBQLN2 interacts with COL17A1 (IntAct/BioGRID) [PMID 32296183]; COL1A2 (IntAct/BioGRID) [PMID 30442662, 32296183]; COL8A1 (IntAct/BioGRID) [PMID 32296183]; COL9A2 (IntAct/BioGRID) [PMID 32296183]; COLGALT2 (IntAct/BioGRID) [PMID 32296183]; COPB1 (BioGRID) [PMID 30442662]; COPG2 (BioGRID) [PMID 30442662]; COPRS (BioGRID) [PMID 30442662]; CPEB4 (BioGRID) [PMID 33277362]; CREM (BioGRID) [PMID 30442662]; CRK (BioGRID) [PMID 33277362]; CRKL (BioGRID) [PMID 33277362]; CSE1L (BioGRID) [PMID 30442662]; CSN1S1 (IntAct/BioGRID) [PMID 32296183]; CSN2 (IntAct/BioGRID) [PMID 32296183]; CSN3 (IntAct/BioGRID) [PMID 32296183]; CSRP1 (BioGRID) [PMID 33277362]; CSRP2 (BioGRID) [PMID 33277362]; CST1 (IntAct/BioGRID) [PMID 32296183]; CST4 (IntAct/BioGRID) [PMID 32296183]; CSTF1 (BioGRID) [PMID 33277362]; CSTF2 (IntAct/BioGRID) [PMID 32296183, 33277362]; CSTF2T (IntAct/BioGRID) [PMID 32296183, 33277362]; CTAG1A (IntAct/BioGRID) [PMID 32296183]; CTAG1B (IntAct/BioGRID) [PMID 32296183].
UBQLN2 interacts with CTDNEP1 (IntAct/BioGRID) [PMID 32296183]; CTSD (BioGRID) [PMID 30442662]; CUEDC2 (BioGRID) [PMID 33277362]; CUL5 (BioGRID) [PMID 22863883]; CXADR (BioGRID) [PMID 30442662]; CYLD (BioGRID) [PMID 33277362]; CYP20A1 (BioGRID) [PMID 30442662]; DAZAP2 (IntAct/BioGRID) [PMID 32296183]; DCTN2 (BioGRID) [PMID 30442662]; DDI2 (BioGRID) [PMID 33277362]; DDOST (BioGRID) [PMID 30442662]; DDR1 (IntAct/BioGRID) [PMID 32296183]; DDX1 (BioGRID) [PMID 30442662]; DDX39A (BioGRID) [PMID 30442662]; DDX3X (BioGRID) [PMID 30442662]; DDX6 (BioGRID) [PMID 30442662]; DEFA1 (IntAct/BioGRID) [PMID 32296183]; DEFA1B (IntAct/BioGRID) [PMID 32296183]; DEFA6 (IntAct/BioGRID) [PMID 32296183]; DEFB115 (IntAct/BioGRID) [PMID 32296183]; DESI1 (IntAct/BioGRID) [PMID 29666234, 32296183, 33277362]; DGCR6L (BioGRID) [PMID 33277362]; DHCR24 (BioGRID) [PMID 33277362]; DHODH (BioGRID) [PMID 30442662]; DHRS7 (BioGRID) [PMID 30442662].
UBQLN2 interacts with DHX9 (BioGRID) [PMID 30442662]; DMKN (IntAct/BioGRID) [PMID 32296183]; DNAJA1 (BioGRID) [PMID 30442662, 33277362]; DNAJA2 (BioGRID) [PMID 33277362]; DNAJB1 (BioGRID) [PMID 22863883]; DSC1 (BioGRID) [PMID 30442662]; DUSP21 (IntAct/BioGRID) [PMID 32296183]; DUSP3 (BioGRID) [PMID 33277362]; DYNLL1 (BioGRID) [PMID 35271311]; ECM1 (IntAct/BioGRID) [PMID 32296183]; ECPAS (IntAct) [PMID 24811749]; ECRG4 (IntAct/BioGRID) [PMID 32296183]; EDEM1 (IntAct/BioGRID) [PMID 22119785, 32423001]; EEF1B2 (BioGRID) [PMID 22939629]; EEF1D (BioGRID) [PMID 30442662]; EEF1G (BioGRID) [PMID 30442662]; EEF2 (BioGRID) [PMID 30442662]; EFEMP1 (IntAct/BioGRID) [PMID 32296183]; EGFL6 (IntAct/BioGRID) [PMID 32296183]; EIF2S2 (BioGRID) [PMID 30442662]; EIF3A (BioGRID) [PMID 30442662]; EIF3E (BioGRID) [PMID 30442662]; EIF3F (BioGRID) [PMID 30442662]; EIF3G (BioGRID) [PMID 30442662]; EIF4G1 (BioGRID) [PMID 30442662].
UBQLN2 interacts with EIF4G2 (BioGRID) [PMID 30442662]; ELAVL1 (BioGRID) [PMID 19322201]; EMC3 (IntAct/BioGRID) [PMID 22119785]; EMC7 (IntAct/BioGRID) [PMID 22119785]; EMC8 (IntAct/BioGRID) [PMID 22119785]; ENO1 (BioGRID) [PMID 30442662]; ENPP1 (BioGRID) [PMID 30442662]; EPN1 (BioGRID) [PMID 18199683, 33277362]; EPN2 (BioGRID) [PMID 18199683]; EPRS1 (BioGRID) [PMID 30442662]; EPS15 (BioGRID) [PMID 18199683, 33277362]; EPS15L1 (BioGRID) [PMID 33277362]; ERGIC3 (BioGRID) [PMID 30442662]; ERP27 (IntAct/BioGRID) [PMID 32296183]; ERP29 (IntAct/BioGRID) [PMID 32296183]; ESRP2 (BioGRID) [PMID 35831314]; ESYT1 (BioGRID) [PMID 30442662]; ESYT2 (BioGRID) [PMID 30442662]; ETNK1 (IntAct/BioGRID) [PMID 32296183]; EWSR1 (BioGRID) [PMID 30442662]; EYA3 (BioGRID) [PMID 33277362]; EYA4 (BioGRID) [PMID 33277362]; F10 (IntAct/BioGRID) [PMID 32296183]; FAF1 (BioGRID) [PMID 28443643, 33277362]; FAF2 (BioGRID) [PMID 24215460, 30442662].
UBQLN2 interacts with FAM120A (BioGRID) [PMID 30442662]; FAM162A (BioGRID) [PMID 30442662]; FAM168A (IntAct/BioGRID) [PMID 32296183]; FAM222B (IntAct/BioGRID) [PMID 32296183, 33277362]; FANCA (BioGRID) [PMID 33277362]; FAR1 (BioGRID) [PMID 30442662]; FBXO25 (BioGRID) [PMID 23940030]; FCHO2 (BioGRID) [PMID 33277362]; FDCSP (IntAct/BioGRID) [PMID 32296183]; FGF17 (IntAct/BioGRID) [PMID 32296183]; FKBP2 (IntAct/BioGRID) [PMID 32296183]; FN3KRP (BioGRID) [PMID 33277362]; FNDC11 (IntAct/BioGRID) [PMID 32296183]; FUCA1 (IntAct/BioGRID) [PMID 32296183]; FUS (BioGRID) [PMID 30442662]; FZD7 (IntAct/BioGRID) [PMID 32296183]; FZR1 (BioGRID) [PMID 33306668]; G3BP1 (BioGRID) [PMID 30442662]; GAL (IntAct/BioGRID) [PMID 32296183]; GALP (IntAct/BioGRID) [PMID 32296183]; GAPDH (BioGRID) [PMID 30442662]; GCA (BioGRID) [PMID 33277362]; GCN1 (BioGRID) [PMID 30442662]; GGA2 (BioGRID) [PMID 33277362]; GHRL (IntAct/BioGRID) [PMID 32296183].
UBQLN2 interacts with GLUL (BioGRID) [PMID 30442662]; GNAQ (BioGRID) [PMID 30442662]; GNAS (BioGRID) [PMID 30442662]; GNB4 (BioGRID) [PMID 30442662]; GPR162 (IntAct/BioGRID) [PMID 32296183]; GPX7 (IntAct/BioGRID) [PMID 32296183]; GRB2 (BioGRID) [PMID 33277362]; GSDMA (BioGRID) [PMID 30442662]; GTF2I (BioGRID) [PMID 30442662]; GUCA2A (IntAct/BioGRID) [PMID 32296183]; GUCA2B (IntAct/BioGRID) [PMID 32296183]; H1-2 (BioGRID) [PMID 30442662]; H2AZ2 (BioGRID) [PMID 30442662]; H2BC5 (BioGRID) [PMID 30442662]; H4C1 (BioGRID) [PMID 30442662]; H4C11 (BioGRID) [PMID 30442662]; H4C12 (BioGRID) [PMID 30442662]; H4C13 (BioGRID) [PMID 30442662]; H4C14 (BioGRID) [PMID 30442662]; H4C15 (BioGRID) [PMID 30442662]; H4C16 (BioGRID) [PMID 30442662]; H4C2 (BioGRID) [PMID 30442662]; H4C3 (BioGRID) [PMID 30442662]; H4C4 (BioGRID) [PMID 30442662]; H4C5 (BioGRID) [PMID 30442662].
UBQLN2 interacts with H4C6 (BioGRID) [PMID 30442662]; H4C8 (BioGRID) [PMID 30442662]; H4C9 (BioGRID) [PMID 30442662]; HADHB (BioGRID) [PMID 30442662]; HEMK1 (IntAct/BioGRID) [PMID 32296183]; HERC3 (BioGRID/HPRD) [PMID 18535780]; HERC6 (BioGRID) [PMID 18535780]; HERPUD1 (BioGRID/HPRD) [PMID 18307982, 30442662]; HEXB (IntAct) [PMID 32814053]; HGS (IntAct/BioGRID) [PMID 32296183, 33277362]; HNF4A (BIND) [PMID 14988562]; HNRNPA1 (IntAct/BioGRID) [PMID 25616961]; HNRNPA2B1 (BioGRID) [PMID 30442662]; HNRNPA3 (IntAct/BioGRID) [PMID 25616961, 30442662]; HNRNPC (BioGRID) [PMID 30442662]; HNRNPH1 (BioGRID) [PMID 30442662]; HNRNPH2 (BioGRID) [PMID 33277362]; HNRNPH3 (BioGRID) [PMID 33277362]; HNRNPK (BioGRID) [PMID 30442662]; HNRNPM (BioGRID) [PMID 30442662]; HNRNPR (BioGRID) [PMID 30442662]; HNRNPU (IntAct/BioGRID) [PMID 25616961, 30442662]; HNRNPUL2 (BioGRID) [PMID 30442662]; HSCB (IntAct/BioGRID) [PMID 28380382]; HSD17B12 (IntAct/BioGRID) [PMID 30442662, 32296183].
UBQLN2 interacts with HSP90AA1 (BioGRID) [PMID 30442662]; HSP90AB1 (BioGRID) [PMID 30442662]; HSPA13 (IntAct/BioGRID/HPRD) [PMID 10675567, 30442662, 32296183, 35914814]; HSPA1A (BioGRID) [PMID 27477512, 30442662, 36423739]; HSPA1B (BioGRID) [PMID 27477512, 30442662, 36423739]; HSPA1L (BioGRID) [PMID 30442662]; HSPA4 (BioGRID) [PMID 28716533, 30442662, 33991504]; HSPA5 (BioGRID) [PMID 30442662]; HSPA7 (BioGRID) [PMID 27477512, 30442662, 36423739]; HSPA8 (BioGRID) [PMID 27477512, 30442662]; HSPA9 (BioGRID) [PMID 30442662]; HSPD1 (BioGRID) [PMID 30442662]; HTT (IntAct/BioGRID) [PMID 26141599, 32814053]; IARS1 (BioGRID) [PMID 30442662]; ICAM1 (IntAct/BioGRID) [PMID 32296183]; ICMT (BioGRID) [PMID 33277362]; IDH1 (BioGRID) [PMID 30442662]; IDH2 (BioGRID) [PMID 30442662]; IDH3A (BioGRID) [PMID 30442662]; IFNA1 (IntAct/BioGRID) [PMID 32296183]; IFNA13 (IntAct/BioGRID) [PMID 32296183]; IGBP1 (BioGRID) [PMID 22939629, 33277362]; IGF2BP1 (BioGRID) [PMID 30442662]; IGFBP6 (IntAct/BioGRID) [PMID 32296183]; IGLL1 (IntAct/BioGRID) [PMID 32296183].
UBQLN2 interacts with IKBKG (BioGRID) [PMID 33277362]; IL11 (IntAct/BioGRID) [PMID 32296183]; ILVBL (BioGRID) [PMID 30442662]; IMPDH2 (BioGRID) [PMID 30442662]; INSIG2 (BioGRID) [PMID 19815544]; INSR (BioGRID) [PMID 30442662]; INTS7 (BioGRID) [PMID 33277362]; IQCF3 (IntAct/BioGRID) [PMID 32296183]; IST1 (IntAct/BioGRID) [PMID 32296183]; ITPKB (IntAct/BioGRID) [PMID 32296183]; ITPRIPL1 (IntAct/BioGRID) [PMID 32296183]; ITSN1 (BioGRID) [PMID 33277362]; ITSN2 (BioGRID) [PMID 33277362]; JPH4 (IntAct/BioGRID) [PMID 32296183]; KCNK3 (IntAct) [PMID 36012204]; KCTD17 (BioGRID) [PMID 30442662]; KCTD5 (BioGRID) [PMID 30442662]; KHDRBS1 (BioGRID) [PMID 30442662]; KHNYN (BioGRID) [PMID 33277362]; KIF11 (BioGRID) [PMID 30442662]; KISS1 (IntAct/BioGRID) [PMID 32296183]; KLHL11 (IntAct/BioGRID) [PMID 32296183]; KLHL42 (IntAct/BioGRID) [PMID 32296183]; KPNA2 (BioGRID) [PMID 30442662]; KPNB1 (BioGRID) [PMID 30442662].
UBQLN2 interacts with KRT6A (IntAct/BioGRID) [PMID 32296183]; KRTAP12-1 (IntAct/BioGRID) [PMID 32296183]; KRTAP13-1 (BioGRID) [PMID 32296183]; KRTAP19-3 (IntAct/BioGRID) [PMID 32296183]; KRTAP19-5 (IntAct/BioGRID) [PMID 32296183]; LAIR2 (IntAct/BioGRID) [PMID 32296183]; LAMC1 (BioGRID) [PMID 33277362]; LAMP1 (BioGRID) [PMID 30442662]; LASP1 (IntAct/BioGRID) [PMID 32296183, 33277362]; LATS1 (IntAct/BioGRID) [PMID 32296183, 33277362]; LCN1 (IntAct/BioGRID) [PMID 32296183]; LCN2 (IntAct/BioGRID) [PMID 32296183]; LDHB (BioGRID) [PMID 30442662]; LETM1 (BioGRID) [PMID 30442662]; LGALS3 (BioGRID) [PMID 33277362]; LITAF (IntAct/BioGRID) [PMID 32296183]; LMBR1L (BioGRID) [PMID 31073040]; LMNA (BioGRID) [PMID 30442662]; LMO4 (IntAct/BioGRID) [PMID 32296183]; LRPPRC (BioGRID) [PMID 30442662]; LRRC59 (BioGRID) [PMID 30442662]; LSM14A (BioGRID) [PMID 30442662]; LY6G6D (IntAct/BioGRID) [PMID 32296183]; MAGED1 (IntAct/BioGRID) [PMID 32296183, 33277362]; MAP1LC3A (BioGRID) [PMID 36423739].
UBQLN2 interacts with MAP3K7 (BioGRID) [PMID 33277362]; MAPK1 (BioGRID) [PMID 33277362, 36644234]; MAPT (IntAct) [PMID 26269332, 35063084]; MARCKS (BioGRID) [PMID 22863883, 30442662]; MARCKSL1 (BioGRID) [PMID 30442662]; MARS1 (BioGRID) [PMID 30442662]; MATR3 (BioGRID) [PMID 30442662]; MAVS (BioGRID) [PMID 33277362]; MBL2 (IntAct/BioGRID) [PMID 32296183]; MCM3 (BioGRID) [PMID 30442662]; MCM4 (BioGRID) [PMID 30442662]; MCM5 (BioGRID) [PMID 30442662]; MCM6 (BioGRID) [PMID 30442662]; MCM7 (BioGRID) [PMID 30442662]; MDC1 (BioGRID) [PMID 30442662]; MDK (IntAct/BioGRID) [PMID 32296183]; MIEF1 (IntAct/BioGRID) [PMID 32296183]; MIEF2 (IntAct/BioGRID) [PMID 32296183]; MINDY3 (BioGRID) [PMID 33277362]; MINPP1 (IntAct/BioGRID) [PMID 32296183]; MKRN2 (BioGRID) [PMID 33277362]; MMGT1 (IntAct/BioGRID) [PMID 22119785]; MMS19 (BioGRID) [PMID 30442662]; MOAP1 (IntAct/BioGRID) [PMID 32296183]; MOGS (BioGRID) [PMID 30442662].
UBQLN2 interacts with MPST (BioGRID) [PMID 33277362]; MRE11 (BioGRID) [PMID 30442662]; MTCH2 (BioGRID) [PMID 32877691]; MTHFD1 (BioGRID) [PMID 30442662]; MTHFD2 (BioGRID) [PMID 30442662]; MTMR14 (BioGRID) [PMID 33277362]; MTMR6 (BioGRID) [PMID 33277362]; MTNR1B (IntAct/BioGRID) [PMID 26514267]; MTX1 (BioGRID) [PMID 33277362]; MTX2 (IntAct/BioGRID) [PMID 32296183]; MVB12A (BioGRID) [PMID 33277362]; MYDGF (IntAct/BioGRID) [PMID 32296183]; MYG1 (BioGRID) [PMID 26344197]; MYH9 (BioGRID) [PMID 30442662]; MYO15B (BioGRID) [PMID 32296183]; N4BP1 (BioGRID) [PMID 33277362]; NACA (BioGRID) [PMID 30442662]; NAXD (IntAct/BioGRID) [PMID 32296183]; NBL1 (IntAct/BioGRID) [PMID 32296183]; NBR1 (BioGRID) [PMID 33277362]; NDOR1 (IntAct/BioGRID) [PMID 32296183]; NDUFS2 (BioGRID) [PMID 30442662]; NEBL (BioGRID) [PMID 33277362]; NECAP2 (BioGRID) [PMID 33277362]; NEDD8 (BioGRID) [PMID 33277362].
UBQLN2 interacts with NGLY1 (BioGRID) [PMID 33277362]; NLRP12 (IntAct) [PMID 32226298]; NME3 (IntAct/BioGRID) [PMID 32296183]; NOC4L (IntAct/BioGRID) [PMID 32296183]; NOL3 (IntAct/BioGRID) [PMID 32296183]; NPBWR1 (IntAct/BioGRID) [PMID 32296183]; NPLOC4 (BioGRID) [PMID 22863883, 33277362]; NPM1 (BioGRID) [PMID 30442662]; NPPA (IntAct/BioGRID) [PMID 32296183]; NPVF (IntAct/BioGRID) [PMID 32296183]; NPY (IntAct/BioGRID) [PMID 32296183]; NRN1L (IntAct/BioGRID) [PMID 32296183]; NSDHL (BioGRID) [PMID 30442662]; NSF (BioGRID) [PMID 30442662]; NSFL1C (BioGRID) [PMID 33277362]; NT5C3A (IntAct/BioGRID) [PMID 32296183]; NTRK1 (BioGRID) [PMID 25921289]; NUF2 (BioGRID) [PMID 33277362]; NUP205 (BioGRID) [PMID 30442662]; NUP58 (IntAct/BioGRID) [PMID 32296183]; NYNRIN (BioGRID) [PMID 33277362]; OAT (BioGRID) [PMID 30442662]; ODAPH (IntAct/BioGRID) [PMID 32296183]; OPN4 (IntAct/BioGRID) [PMID 32296183]; OR4N2 (BioGRID) [PMID 33961781].
UBQLN2 interacts with OR6T1 (BioGRID) [PMID 33961781]; OR7D4 (IntAct/BioGRID) [PMID 32296183]; OSMR (IntAct/BioGRID) [PMID 32296183]; P4HB (BioGRID) [PMID 22863883]; PABPC1 (BioGRID) [PMID 30442662]; PABPC4 (BioGRID) [PMID 30442662]; PAICS (BioGRID) [PMID 30442662]; PAQR9 (BioGRID) [PMID 31904842]; PARM1 (IntAct/BioGRID) [PMID 32296183]; PCBP1 (BioGRID) [PMID 33277362]; PCBP2 (BioGRID) [PMID 30442662]; PCDHGA9 (IntAct/BioGRID) [PMID 32296183]; PCYT1B (BioGRID) [PMID 30442662]; PDCD6 (BioGRID) [PMID 33277362]; PDCD6IP (BioGRID) [PMID 33277362]; PDE12 (BioGRID) [PMID 22863883]; PDE6C (BioGRID) [PMID 33277362]; PDHA1 (BioGRID) [PMID 30442662]; PDHB (BioGRID) [PMID 30442662]; PDLIM7 (BioGRID) [PMID 33277362]; PDZD8 (BioGRID) [PMID 30442662]; PEF1 (BioGRID) [PMID 33277362]; PEG10 (BioGRID) [PMID 33277362]; PELO (BioGRID) [PMID 30442662]; PEX1 (BioGRID) [PMID 33277362].
UBQLN2 interacts with PFDN2 (BioGRID) [PMID 22863883]; PFKFB1 (BioGRID) [PMID 30442662]; PFKFB3 (BioGRID) [PMID 30442662]; PFN2 (BioGRID) [PMID 33277362]; PHF5A (BioGRID) [PMID 33277362]; PHGDH (BioGRID) [PMID 30442662]; PIANP (IntAct/BioGRID) [PMID 32296183]; PIK3IP1 (IntAct/BioGRID) [PMID 32296183]; PIN1 (IntAct/BioGRID) [PMID 32296183]; PINK1 (BioGRID) [PMID 31300519]; PIPSL (BioGRID) [PMID 33277362]; PJA2 (BioGRID) [PMID 33277362]; PKMYT1 (BioGRID) [PMID 33277362]; PLAA (BioGRID) [PMID 33277362]; PLAAT2 (IntAct/BioGRID) [PMID 32296183]; PLAAT3 (IntAct/BioGRID) [PMID 32296183]; PLAUR (BioGRID) [PMID 22939629]; PLEKHB2 (IntAct/BioGRID) [PMID 32296183]; PLIN3 (BioGRID) [PMID 30442662]; PLK1 (BioGRID) [PMID 33277362]; PMEPA1 (IntAct/BioGRID) [PMID 32296183]; PNMA3 (IntAct/BioGRID) [PMID 32296183]; PODXL (IntAct/BioGRID) [PMID 32296183]; POLE2 (IntAct/BioGRID) [PMID 32296183]; POM121 (IntAct/BioGRID) [PMID 32296183].
UBQLN2 interacts with POM121C (BioGRID) [PMID 32296183]; POMK (BioGRID) [PMID 30442662]; POR (BioGRID) [PMID 30442662]; PPIB (IntAct/BioGRID) [PMID 32296183]; PPIC (IntAct/BioGRID) [PMID 32296183]; PPIH (IntAct/BioGRID) [PMID 32296183]; PPM1B (BioGRID) [PMID 30442662]; PPP6R1 (BioGRID) [PMID 33277362]; PRAP1 (IntAct/BioGRID) [PMID 32296183]; PRDX2 (BioGRID) [PMID 30442662]; PREB (BioGRID) [PMID 33277362]; PREX1 (BioGRID) [PMID 30442662]; PRKACA (BioGRID) [PMID 22863883]; PRKDC (BioGRID) [PMID 30442662]; PROSER1 (BioGRID) [PMID 33277362]; PRPF40A (BIND/IntAct/BioGRID/HPRD) [PMID 15231748]; PRR4 (IntAct/BioGRID) [PMID 32296183]; PRRC2B (BioGRID) [PMID 30442662]; PRSS3 (BioGRID) [PMID 30442662]; PSMA1 (BioGRID/HPRD) [PMID 10983987, 27114451, 35831314]; PSMA2 (BioGRID/HPRD) [PMID 10983987, 12972570, 27114451]; PSMA3 (BioGRID) [PMID 27114451]; PSMA4 (BioGRID) [PMID 27114451]; PSMA5 (BioGRID) [PMID 26075709, 27114451]; PSMA6 (BioGRID/HPRD) [PMID 10983987, 26075709, 27114451, 27477512, 35831314].
UBQLN2 interacts with PSMA7 (BioGRID) [PMID 27114451]; PSMB1 (BioGRID) [PMID 27114451, 33277362]; PSMB2 (BioGRID) [PMID 27114451, 32723828]; PSMB3 (BioGRID) [PMID 27114451]; PSMB4 (BioGRID) [PMID 27114451]; PSMB5 (BioGRID) [PMID 27114451]; PSMB6 (BioGRID) [PMID 27114451]; PSMB7 (BioGRID) [PMID 27114451]; PSMC1 (IntAct/BioGRID) [PMID 24811749, 25666615, 27114451, 30442662]; PSMC2 (IntAct/BioGRID) [PMID 24811749, 25666615, 27114451, 30442662]; PSMC3 (IntAct/BioGRID) [PMID 24811749, 27114451, 30442662]; PSMC4 (IntAct/BioGRID) [PMID 24811749, 27114451, 30442662, 33277362]; PSMC5 (IntAct/BioGRID) [PMID 24811749, 27114451, 30442662]; PSMC6 (IntAct/BioGRID) [PMID 24811749, 27114451, 30442662, 33277362]; PSMD1 (BioGRID) [PMID 27114451]; PSMD11 (IntAct/BioGRID) [PMID 24811749, 27114451, 30442662]; PSMD12 (IntAct/BioGRID) [PMID 24811749, 27114451, 30442662, 35271311]; PSMD13 (IntAct/BioGRID) [PMID 24811749, 27114451, 30442662]; PSMD14 (IntAct/BioGRID) [PMID 24811749, 27114451, 35530310]; PSMD2 (IntAct/BioGRID) [PMID 27114451, 30442662, 32296183, 33277362]; PSMD3 (IntAct/BioGRID) [PMID 24811749, 27114451, 35271311]; PSMD4 (IntAct/BioGRID/HPRD) [PMID 11827521, 20059542, 24811749, 27114451, 30442662, 30664872 and 1 more]; PSMD6 (IntAct/BioGRID) [PMID 24811749, 27114451, 30442662, 35271311]; PSMD7 (IntAct/BioGRID) [PMID 24811749, 27114451, 30442662]; PSMD8 (IntAct/BioGRID) [PMID 24811749, 27114451].
UBQLN2 interacts with PSME3 (IntAct) [PMID 24811749]; PSMF1 (BioGRID) [PMID 33277362]; PSORS1C2 (IntAct/BioGRID) [PMID 32296183]; PTBP1 (BioGRID) [PMID 30442662]; PTGDS (IntAct/BioGRID) [PMID 32296183]; PTGES3L-AARSD1 (BioGRID) [PMID 22863883]; QPCT (IntAct/BioGRID) [PMID 32296183]; RAB13 (BioGRID) [PMID 33277362]; RABEP2 (BioGRID) [PMID 33277362]; RAD23A (IntAct/BioGRID) [PMID 17098253, 26344197, 32296183, 33277362]; RAD23B (IntAct/BioGRID) [PMID 26344197, 32296183, 33277362]; RAD50 (BioGRID) [PMID 30442662]; RARA (BioGRID) [PMID 30442662]; RASSF5 (BioGRID) [PMID 32296183]; RAVER1 (BioGRID) [PMID 33277362]; RBFOX2 (IntAct/BioGRID) [PMID 32296183]; RBM10 (BioGRID) [PMID 30442662]; RBM24 (IntAct/BioGRID) [PMID 32296183]; RBM38 (BioGRID) [PMID 33277362]; RBM4 (BioGRID) [PMID 33277362]; RBMS1 (BioGRID) [PMID 35831314]; RBMX (BioGRID) [PMID 30442662]; RFC4 (BioGRID) [PMID 30442662]; RHBDD2 (BioGRID) [PMID 33277362]; RHOA (BioGRID) [PMID 33277362].
UBQLN2 interacts with RIOK1 (BioGRID) [PMID 30442662]; RIPK1 (BioGRID) [PMID 33277362]; RNASEH2A (BioGRID) [PMID 33277362]; RNASEH2B (BioGRID) [PMID 22863883]; RNF11 (BIND/IntAct/BioGRID/HPRD) [PMID 15231748, 32814053]; RNF123 (BioGRID) [PMID 33277362]; RNF126 (BioGRID) [PMID 30442662]; RNF128 (IntAct/BioGRID) [PMID 32296183]; RNF170 (BioGRID) [PMID 33277362]; RNF185 (BioGRID) [PMID 17558393]; RNF208 (IntAct/BioGRID) [PMID 32296183]; RNF4 (IntAct/BioGRID) [PMID 32296183]; RNH1 (BioGRID) [PMID 22939629]; RPA2 (BioGRID) [PMID 22863883, 33277362]; RPA3 (BioGRID) [PMID 33277362]; RPL18 (BioGRID) [PMID 30442662]; RPL27A (BioGRID) [PMID 30442662]; RPL3 (BioGRID) [PMID 30442662]; RPLP0 (BioGRID) [PMID 30442662]; RPN1 (IntAct/BioGRID/HPRD) [PMID 12200120, 24811749, 30442662]; RPN2 (IntAct/BioGRID) [PMID 24811749, 36168628]; RPS27A (IntAct/DIP/BioGRID) [PMID 17687326, 32296183, 33277362]; RPS3 (BioGRID) [PMID 30442662]; RPS3A (BioGRID) [PMID 30442662]; RPS9 (BioGRID) [PMID 30442662].
UBQLN2 interacts with RSRC2 (IntAct/BioGRID) [PMID 32296183]; RTL8A (IntAct/BioGRID) [PMID 32296183]; RTL8B (IntAct/BioGRID) [PMID 32296183, 33277362]; RTL8C (IntAct/BioGRID) [PMID 32296183]; RTN4 (BioGRID) [PMID 30442662]; RUVBL1 (BioGRID) [PMID 30442662]; RUVBL2 (BioGRID) [PMID 30442662]; RYR1 (BioGRID) [PMID 33277362]; SAE1 (BioGRID) [PMID 30442662]; SAFB (BioGRID) [PMID 30442662]; SASS6 (BioGRID) [PMID 33277362]; SCG5 (IntAct/BioGRID) [PMID 32296183]; SCGB2B2 (IntAct/BioGRID) [PMID 32296183]; SCRN2 (BioGRID) [PMID 33277362]; SCYL2 (BioGRID) [PMID 33277362]; SEC23A (BioGRID) [PMID 22939629, 33277362]; SEC23B (BioGRID) [PMID 33277362]; SEC24A (BioGRID) [PMID 33277362]; SEC24C (BioGRID) [PMID 33277362]; SEC62 (BioGRID) [PMID 30442662]; SEM1 (IntAct/BioGRID) [PMID 24811749, 35271311]; SEMG1 (IntAct/BioGRID) [PMID 32296183]; SERBP1 (BioGRID) [PMID 30442662]; SERPINB12 (BioGRID) [PMID 30442662]; SERPINE1 (IntAct/BioGRID) [PMID 32296183].
UBQLN2 interacts with SERPINI2 (IntAct/BioGRID) [PMID 32296183]; SEZ6 (IntAct/BioGRID) [PMID 32296183]; SEZ6L (IntAct/BioGRID) [PMID 32296183]; SF3B1 (BioGRID) [PMID 30442662]; SF3B2 (BioGRID) [PMID 30442662]; SF3B4 (BioGRID) [PMID 33277362]; SFTPA2 (IntAct/BioGRID) [PMID 32296183]; SGTA (IntAct/BioGRID) [PMID 30442662, 32296183]; SH3GLB2 (BioGRID) [PMID 33277362]; SH3KBP1 (BioGRID) [PMID 35831314]; SH3RF1 (BioGRID) [PMID 33277362]; SLC16A3 (IntAct/BioGRID) [PMID 32296183]; SLC17A2 (IntAct/BioGRID) [PMID 28514442]; SLC25A11 (BioGRID) [PMID 30442662]; SLC25A5 (BioGRID) [PMID 30442662]; SLC25A6 (BioGRID) [PMID 30442662]; SLC29A2 (IntAct/BioGRID) [PMID 32296183]; SLC3A2 (BioGRID) [PMID 30442662]; SLITRK1 (IntAct/BioGRID) [PMID 32296183]; SLPI (IntAct/BioGRID) [PMID 32296183]; SMAP1 (BioGRID) [PMID 33277362]; SMAP2 (BioGRID) [PMID 33277362]; SMG5 (BioGRID) [PMID 33277362]; SMIM11 (IntAct/BioGRID) [PMID 32296183]; SMIM19 (IntAct/BioGRID) [PMID 32296183].
UBQLN2 interacts with SMIM2 (IntAct/BioGRID) [PMID 32296183]; SMR3B (IntAct/BioGRID) [PMID 32296183]; SMURF1 (BioGRID) [PMID 20804422]; SNAP23 (BioGRID) [PMID 22939629]; SNAP29 (BioGRID) [PMID 33277362]; SNRNP200 (IntAct) [PMID 24811749]; SNRPB (IntAct/BioGRID) [PMID 32296183]; SNRPC (BioGRID) [PMID 33277362]; SNRPE (BioGRID) [PMID 33277362]; SNX3 (BioGRID) [PMID 33277362]; SOD3 (IntAct/BioGRID) [PMID 32296183]; SORBS3 (BioGRID) [PMID 33277362]; SPAG11A (BioGRID) [PMID 32296183]; SPAG11B (IntAct/BioGRID) [PMID 32296183]; SPINT1 (IntAct/BioGRID) [PMID 32296183]; SPN (IntAct/BioGRID) [PMID 32296183]; SPTLC1 (BioGRID) [PMID 30442662]; SPTLC2 (BioGRID) [PMID 33277362]; SQSTM1 (BioGRID) [PMID 33277362, 33545068]; SRA1 (BioGRID) [PMID 33277362]; SRGN (IntAct/BioGRID) [PMID 32296183]; SRI (BioGRID) [PMID 33277362]; SRP54 (BioGRID) [PMID 30442662]; SRP68 (IntAct/BioGRID) [PMID 32296183]; SRPRA (BioGRID) [PMID 30442662].
UBQLN2 interacts with SS18 (BioGRID) [PMID 33277362]; SSX2 (BioGRID) [PMID 33277362]; SSX2B (BioGRID) [PMID 33277362]; ST13 (BioGRID) [PMID 30442662, 33277362]; STAM (BioGRID) [PMID 22939629, 33277362]; STAM2 (IntAct/BioGRID) [PMID 32296183, 33277362]; STAT5B (BioGRID) [PMID 33277362]; STX12 (BioGRID) [PMID 30442662]; SUOX (IntAct/BioGRID) [PMID 32296183]; SUSD4 (IntAct/BioGRID) [PMID 32296183]; TAB1 (BioGRID) [PMID 33277362]; TAB3 (BioGRID) [PMID 33277362]; TAGLN2 (BioGRID) [PMID 33277362]; TARDBP (BioGRID) [PMID 23541532, 33277362]; TAX1BP1 (BioGRID) [PMID 33277362]; TAX1BP3 (BioGRID) [PMID 33277362]; TBK1 (BioGRID) [PMID 32413959, 33277362]; TCAF1 (BioGRID) [PMID 33277362]; TCF12 (BioGRID) [PMID 33277362]; TCP1 (BioGRID) [PMID 30442662]; TELO2 (BioGRID) [PMID 33277362]; TENT5B (IntAct/BioGRID) [PMID 32296183]; TEPSIN (BioGRID) [PMID 33277362]; TFF3 (IntAct/BioGRID) [PMID 32296183]; TFG (BioGRID) [PMID 33277362].
UBQLN2 interacts with TFRC (BioGRID) [PMID 30442662]; TGFB1I1 (BioGRID) [PMID 33277362]; TGM3 (BioGRID) [PMID 30442662]; THOC3 (BioGRID) [PMID 30442662]; TIA1 (BioGRID) [PMID 30442662, 33277362]; TIAL1 (BioGRID) [PMID 33277362]; TIMM21 (IntAct/BioGRID) [PMID 32296183]; TIMM44 (BioGRID) [PMID 30442662, 33891006]; TIMM50 (BioGRID) [PMID 30442662]; TIMP2 (IntAct/BioGRID) [PMID 32296183]; TK1 (BioGRID) [PMID 33277362]; TLCD3A (BioGRID) [PMID 33961781]; TMEM123 (IntAct/BioGRID) [PMID 32296183]; TMEM31 (BioGRID) [PMID 32296183, 33961781]; TMEM43 (BioGRID) [PMID 33277362]; TMPO (BioGRID) [PMID 30442662]; TMUB1 (BioGRID) [PMID 33277362]; TMUB2 (BioGRID) [PMID 33277362]; TMX1 (BioGRID) [PMID 30442662]; TMX4 (BioGRID) [PMID 30442662]; TNFRSF18 (IntAct/BioGRID) [PMID 32296183]; TOLLIP (BioGRID) [PMID 33277362]; TOM1L1 (BioGRID) [PMID 33277362]; TOM1L2 (BioGRID) [PMID 33277362]; TOMM20L (IntAct/BioGRID) [PMID 32296183].
UBQLN2 interacts with TOR1AIP1 (BioGRID) [PMID 30442662, 33277362]; TPD52L2 (BioGRID) [PMID 22863883, 30442662]; TPT1 (BioGRID) [PMID 28846114]; TRAF2 (BioGRID) [PMID 33277362]; TRAF4 (IntAct/BioGRID) [PMID 32296183, 33277362]; TRAFD1 (BioGRID) [PMID 33277362]; TRAP1 (BioGRID) [PMID 30442662]; TRIM26 (BioGRID) [PMID 33277362]; TRIM32 (IntAct/BioGRID) [PMID 32296183, 33277362]; TRIM4 (BioGRID) [PMID 33277362]; TRIM5 (BioGRID) [PMID 30442662, 33277362]; TRIM67 (BioGRID) [PMID 36215168]; TRIP6 (BioGRID) [PMID 33277362]; TSG101 (BioGRID) [PMID 33277362]; TTC1 (BioGRID) [PMID 22939629]; TTK (BioGRID) [PMID 33277362]; TUBA1A (BioGRID) [PMID 30442662]; TUBA1B (BioGRID) [PMID 30442662]; TUBB (BioGRID) [PMID 30442662]; TUBB4B (BioGRID) [PMID 30442662]; TUBB6 (BioGRID) [PMID 30442662]; TUFM (BioGRID) [PMID 30442662]; TXN (BioGRID) [PMID 30442662]; TXNDC12 (IntAct/BioGRID) [PMID 32296183]; TXNDC5 (IntAct/BioGRID) [PMID 32296183].
UBQLN2 interacts with TXNL4A (BioGRID) [PMID 33277362]; UACA (IntAct/BioGRID) [PMID 32296183]; UBA2 (BioGRID) [PMID 22939629]; UBA52 (IntAct/DIP/BioGRID) [PMID 17687326, 32296183]; UBAC1 (IntAct/BioGRID) [PMID 32296183]; UBAP1 (BioGRID) [PMID 33277362]; UBB (IntAct/DIP/BioGRID) [PMID 17687326, 30442662, 32296183]; UBC (IntAct/DIP/BioGRID) [PMID 17687326, 26075709, 27477512, 28286874, 29526694, 30982635 and 4 more]; UBE2A (BioGRID) [PMID 22939629]; UBE2I (BioGRID) [PMID 32296183]; UBE2V1 (IntAct/BioGRID) [PMID 32296183]; UBE3A (IntAct/BioGRID/HPRD) [PMID 10983987, 29426014, 33277362]; UBE4A (BioGRID) [PMID 33277362]; UBL7 (BioGRID) [PMID 22939629, 33277362]; UBQLN1 (IntAct/BioGRID/HPRD) [PMID 10983987, 16813565, 30442662, 32296183, 35831314, 36423739]; UBQLN4 (IntAct/BioGRID/HPRD) [PMID 16713569, 30442662]; UBXN1 (IntAct/BioGRID) [PMID 32296183, 33277362]; UBXN7 (IntAct/BioGRID) [PMID 32296183]; UFD1 (BioGRID) [PMID 33277362]; UFSP1 (IntAct/BioGRID) [PMID 32296183]; USP13 (BioGRID) [PMID 33277362]; USP34 (BioGRID) [PMID 22939629]; USP9X (BioGRID) [PMID 22939629]; VAT1 (BioGRID) [PMID 30442662]; VBP1 (BioGRID) [PMID 22863883].
UBQLN2 interacts with VCP (BioGRID) [PMID 29540532, 30442662]; VENTX (IntAct/BioGRID) [PMID 32296183]; VIM (BioGRID) [PMID 30442662]; VIP (IntAct/BioGRID) [PMID 32296183]; VKORC1 (BioGRID) [PMID 30442662]; VPS28 (BioGRID) [PMID 33277362]; VPS37A (BioGRID) [PMID 33277362]; VPS37B (BioGRID) [PMID 33277362]; VPS37C (BioGRID) [PMID 33277362]; VRK3 (BioGRID) [PMID 30442662]; VTN (IntAct/BioGRID) [PMID 32296183]; VWC2 (IntAct/BioGRID) [PMID 32296183]; WBP2 (BioGRID) [PMID 33277362]; WDR4 (BioGRID) [PMID 22863883]; WFDC10B (IntAct/BioGRID) [PMID 32296183]; WFDC12 (IntAct/BioGRID) [PMID 32296183]; XIAP (BioGRID) [PMID 33277362]; XRCC5 (BioGRID) [PMID 30442662]; XRCC6 (BioGRID) [PMID 30442662]; YAP1 (BioGRID) [PMID 22939629]; YOD1 (BioGRID) [PMID 33277362]; ZC3H12C (BioGRID) [PMID 33277362]; ZFAND2A (IntAct/BioGRID) [PMID 32296183]; ZFAND2B (IntAct/BioGRID) [PMID 32296183]; ZFYVE19 (BioGRID) [PMID 22939629].
UBQLN2 interacts with ZG16 (IntAct/BioGRID) [PMID 32296183]; ZG16B (IntAct/BioGRID) [PMID 32296183]; ZMYM3 (BioGRID) [PMID 26344197]; ZNF205 (IntAct/BioGRID) [PMID 32296183]; ZNF703 (BioGRID) [PMID 33277362]; ZNRD2 (BioGRID) [PMID 22939629]; ZRANB2 (BioGRID) [PMID 22939629].
UBQLN2 is in a complex with PSMA1 (CORUM) [PMID 10983987]; PSMA2 (CORUM) [PMID 10983987]; PSMA6 (CORUM) [PMID 10983987]; UBE3A (CORUM) [PMID 10983987]; UBQLN1 (CORUM) [PMID 10983987].